PMC6402854-aat9820 Table S1.xlsx-SYSL1 MS data-The Mass Spectrometry Data Of Proteins Which Were Pull-Down By TROJAN And SYSL1
Homo sapiens, Enrichr library Rummagene signatures

Study: PMC6402854
Set type: gene sets mined from supplementary tables of open-access papers
Resource: https://rummagene.com/

Labelled down (387):
RPSA, MTDH, EIF2S2, ATP2A2, PABPC3, RPL28, DDX5, SLC25A4, RPL22, MCCC1, MYO1C, GSN, LGALS1, COPE, PHB2, CCT3, EHD1, DDOST, HSDL2, LDHA, NUDT21, SOWAHA, RPL4, SYNCRIP, SMC1A,
CCT6A, PCCA, UPF1, GSTP1, CFL1, DCAF6, PRKRA, RPL23A, ALYREF, CCT5, S100A7A, PHB1, FARSA, TPR, HNRNPDL, S100A7, ILF3, SSR4, SND1, SERPINH1, SOD1, ATP5F1A, HNRNPH2, WRAP73, IGF2BP2,
MYL9, RAN, PYGB, ZFR, PRDX1, MATR3, ALDOA, KRT10, XRN2, RPS24, LMNB2, MYH10, NPM1, RPS3A, RPS15A, BLM, HSPB1, FUBP3, RPS19, XRCC5, NARS1, SF3A3, ZMYM4, HARS1, EIF3F,
AIMP1, RTCB, SRSF2, VIM, RBM39, SRP14, LUC7L, EIF2S1, STYK1, HNRNPH3, RPL27, HUWE1, RPL18A, EIF2AK2, TTC19, PLOD1, HNRNPA2B1, EEF1E1, RPS20, RPS5, RPS2, ARL1, HNRNPK, CANX, TMEM219,
TINAG, TMSB4X, RPL23, ATP5F1C, RPL18, PSPC1, RPS18, RPS25, RPL13A, UBAP2L, YWHAZ, HNRNPL, TMEM33, TFAM, ELAVL1, MTHFD1, CORO1C, HNRNPF, RPL17, DHX15, EIF4A1, HSP90AB1, RPL11, LDHB, U2AF2,
RPS16, RACK1, PABPC1, SFXN3, TRIM25, RPS4X, RPLP2, PYCR2, SFPQ, SMC2, MAGT1, LRRC59, HNRNPD, MYBBP1A, CTSD, ANXA5, PTBP1, PPIA, PRPF6, KRT19, CAPRIN1, MYL6, RBM14-RBM4, DYNC1H1, ATP5PB,
HMCN1, CAV1, KRT2, SLC1A5, CDK1, HNRNPR, RPS7, PRDX6, COPB1, TPM2, CKAP4, HNRNPH1, DNAJB11, RUVBL1, RPS9, CCDC124, RPL35A, STAU1, GAPDH, TMOD3, EIF3A, FEN1, G3BP2, GRWD1, LAMP2,
ZDHHC7, RPL10A, SUB1, ATP5PO, HSD17B12, IMPDH2, AP3D1, STK10, EEF1D, SURF4, SMG1, MCCC2, ASPH, TUBB4A, RPL14, GAR1, SRPK1, CPSF7, MIF, MSN, ITGB1, TCP1, HNRNPA0, DDX21, SNRPA1,
CDK8, RUVBL2, RDX, G3BP1, HNRNPA3, RPL7, PSMD2, HNRNPCL4, RPL9, DMD, HNRNPCL1, MCM3, DDX6, COPB2, PRKDC, RPS3, RPL13, VDAC2, SMC3, HNRNPM, RPS10, PLEC, SRSF3, ILK, EZR,
HSPA1L, TMEM263, PCCB, HSP90AB3P, RNH1, RPN2, TPM4, CDC5L, RIGI, GAB4, RPN1, RPL21, DPM1, ACOT9, S100A7P3, PFN1, VDAC3, SERBP1, RPS6, TIMM50, KRT5, RPS23, TAGLN2, TRMT6, KRT8,
SF3B2, NAMPT, CLTC, RRBP1, PKM, IARS1, MDH2, YBX1, ACACA, HNRNPU, KIF23, ARCN1, KRT7, RPL19, CCT4, C1QBP, SLC25A3, RPL5, RARS1, PFKP, KRT18, RBM25, KARS1, EEF1B2, COPG1,
GAB2, BASP1, KRT9, ESYT2, NACA, KHDRBS1, DCTN5, COPA, HSPA5, ANXA1, PC, PCNA, THRAP3, AHSA1, HNRNPAB, SLC25A5, PPIB, TPM3, YWHAE, EIF3L, NUCLEOLIN, PDCD6IP, RALY, TECR, PCBP1,
MYO18A, KHSRP, RPS13, PA2G4, RPL27A, TUBB3, AHNAK, RBM14, CPSF6, ILF2, ECH1, FKBP3, FAU, ECI2, ERH, PSMD3, YWHAQ, TMPO, SLC2A1, CAVIN1, EIF4A3, ANP32B, ARF4, FCAMR, SLC25A11,
HNRNPCL2, XRCC6, LUC7L2, TGM2, LMNA, P4HB, DARS1, RPS8, TXN, ETF1, KRT1, IQGAP1, HSPA9, VDAC1, RPL24, RPS14, HSP90AA4P, BAG2, ALDOC, G6PD, RPL12, TUBB, TRMT61A, CALM1, HMGB3,
HSPD1, EEF1G, HSP90AA1, ENO1, HNRNPC, RPLP1, RPL36, MAP4, RPL8, DHX9, RPL3, HDLBP, ABCF1, EFCAB5, EEF2, ZNRF4, DDX17, SNRNP200, RPL7A, HSPA8, ATP5F1B, PTPRF, DLD, NONO, TUBB4B,
MYH9, ARF6, TMEM109, KCNH8, DCTN1, KRT16, RPSA2, PARP1, RPL31, PCBP2, HPRT1, RTRAF
